FGF11
Homo sapiens, miEAA, miRTarBase mature

microRNAs (4):
hsa-miR-24-3p, hsa-miR-18a-3p, hsa-miR-335-5p, hsa-miR-193b-3p
